Organism: Homo sapiens
Source: Harmonizome dataset Pathway Commons Protein-Protein Interactions
Set type: interacting protein
Association: protein-protein associations from low-throughput or high-throughput protein-protein interaction data
Measurement: association by data aggregation

Genes (7):
E2F1, HSPA1L, KDM1A, NRF1, SUMO2, TAF1, UBC

Set: FIGNL1
fidgetin-like 1.  (NCBI Entrez Gene Database, 63979)
Link: http://www.ncbi.nlm.nih.gov/gene/63979
